GO term: interstrand cross-link repair
Species: Candida albicans SC5314
Database: Gene Ontology annotations
Description: Removal of a DNA interstrand crosslink (a covalent attachment of DNA bases on opposite strands of the DNA) and restoration of the DNA. DNA interstrand crosslinks occur when both strands of duplex DNA are covalently tethered together (e.g. by an exogenous or endogenous agent), thus preventing the strand unwinding necessary for essential DNA functions such as transcription and replication.
Identifier: GO:0036297
Synonyms: ICL repair
Parent terms: is a DNA repair
Child terms with annotated genes: recombinational interstrand cross-link repair (2); nucleotide-excision repair involved in interstrand cross-link repair (5)
Aspect: biological process
Evidence codes: IBA biological aspect of ancestor; IEA electronic annotation

Genes annotated directly (1):
- RAD18 (E3 ubiquitin-protein ligase): acts upstream of or within, IEA

Genes annotated directly: involved in, IBA (7):
- CAALFM_C102390WA (DNA cross-link repair protein PSO2)
- CAALFM_C103270WA (putative peptide hydrolase)
- CAALFM_C114050CA (ATP-dependent 3'-5' DNA helicase)
- DEM1 (Dem1p)
- MGM101 (Mgm101p)
- MPH1 (3'-5' DNA helicase)
- PSO2 (Pso2p)

Further genes annotated to more specific terms (4):
- RAD14 (Rad14p)
- RAD51 (recombinase)
- RAD2 (ssDNA endodeoxyribonuclease)
- RAD1 (ssDNA endodeoxyribonuclease)
